Organism: Homo sapiens
Source: Harmonizome dataset Pathway Commons Protein-Protein Interactions
Set type: interacting protein
Association: protein-protein associations from low-throughput or high-throughput protein-protein interaction data
Measurement: association by data aggregation

Genes (4):
- UBC (ubiquitin C)
- TAF1 (TATA-box binding protein associated factor 1)
- HNF4A (hepatocyte nuclear factor 4 alpha)
- LYN (LYN proto-oncogene, Src family tyrosine kinase)

Gene list: ZNF189
zinc finger protein 189. Kruppel-like zinc finger proteins such as ZNF189 contain a conserved stretch of 7 amino acids that connects a variable number of DNA-binding zinc finger repeats of the cys(2)his(2) (C2H2) type (summarized by Odeberg et al., 1998 [PubMed 9653648]). Approximately 30% of human Kruppel-like zinc finger proteins contain an N-terminal Kruppel-associated box (KRAB) domain. The KRAB domain consists of approximately 75 amino acids that may be subdivided into an A box, which is present in every KRAB domain and is essential for transcriptional repression, and a B box, which is not always present.[supplied by OMIM, May 2010] (NCBI Entrez Gene Database, 7743)
Link: http://www.ncbi.nlm.nih.gov/gene/7743
